# lipid metabolism disorder

Organism: Xenopus tropicalis
Source: Alliance of Genome Resources disease annotations
Further genes annotated only to more specific terms: 556
Evidence codes: IEA electronic annotation

An inherited metabolic disorder that involves the creation and degradation of lipids.

Associated genes (38):
- acaca (acetyl-CoA carboxylase alpha): implicated via orthology, IEA based on ACACA (Hsa)
- acat2 (acetyl-CoA acetyltransferase 2): implicated via orthology, IEA based on ACAT2 (Hsa)
- cpt1a (carnitine palmitoyltransferase 1A): implicated via orthology, IEA based on CPT1A (Hsa)
- cpt2 (carnitine palmitoyltransferase 2): implicated via orthology, IEA based on CPT2 (Hsa)
- dhcr24 (24-dehydrocholesterol reductase): implicated via orthology, IEA based on DHCR24 (Hsa)
- fads1 (fatty acid desaturase 1): implicated via orthology, IEA based on fat-3 (Cel)
- fads2 (fatty acid desaturase 2): implicated via orthology, IEA based on fat-3 (Cel)
- fitm1 (fat storage-inducing transmembrane protein 1): implicated via orthology, IEA based on Fitm (Dme)
- fitm2 (fat storage-inducing transmembrane protein 2): implicated via orthology, IEA based on Fitm (Dme)
- gpd1 (glycerol-3-phosphate dehydrogenase 1): implicated via orthology, IEA based on GPD1 (Hsa)
- hadha (hydroxyacyl-CoA dehydrogenase trifunctional multienzyme complex subunit alpha): implicated via orthology, IEA based on Mtpα (Dme)
- hadhb (hydroxyacyl-CoA dehydrogenase trifunctional multienzyme complex subunit beta): implicated via orthology, IEA based on Mtpβ (Dme)
- hsd17b4 (hydroxysteroid (17-beta) dehydrogenase 4): implicated via orthology, IEA based on FOX2 (Sce)
- ldlr (low density lipoprotein receptor): implicated via orthology, IEA based on Ldlr (Rno)
- lep (leptin): marker via orthology, IEA based on LEP (Hsa), Lep (Rno)
- lepr (leptin receptor): implicated via orthology, IEA based on Lepr (Rno)
- LOC100485927 (toll-like receptor 2 type-2): implicated via orthology, IEA based on Tlr2 (Rno)
- LOC100486017 (pancreatic triacylglycerol lipase): implicated via orthology, IEA based on PNLIP (Hsa)
- LOC100486161 (pancreatic triacylglycerol lipase): implicated via orthology, IEA based on PNLIP (Hsa)
- LOC100487482 (pancreatic triacylglycerol lipase): implicated via orthology, IEA based on PNLIP (Hsa)
- LOC394967 (pancreatic lipase): implicated via orthology, IEA based on PNLIP (Hsa)
- lpin1 (lipin 1): implicated via orthology, IEA based on PAH1 (Sce)
- lpin2 (lipin 2): implicated via orthology, IEA based on PAH1 (Sce)
- lpin3 (lipin 3): implicated via orthology, IEA based on PAH1 (Sce)
- mat2a (methionine adenosyltransferase II, alpha): implicated via orthology, IEA based on sams-1 (Cel)
- mthfr (methylenetetrahydrofolate reductase (NAD(P)H)): implicated via orthology, IEA based on mthf-1 (Cel)
- nadk2 (NAD kinase 2, mitochondrial): implicated via orthology, IEA based on NADK2 (Hsa)
- nadsyn1 (NAD synthetase 1): implicated via orthology, IEA based on NADSYN1 (Hsa)
- npy5r (neuropeptide Y receptor Y5): implicated via orthology, IEA based on NPY5R (Hsa)
- pnlip (pancreatic lipase): implicated via orthology, IEA based on PNLIP (Hsa)
- pnliprp1 (pancreatic lipase-related protein 1): implicated via orthology, IEA based on PNLIP (Hsa)
- pnliprp2 (pancreatic lipase-related protein 2): implicated via orthology, IEA based on PNLIP (Hsa)
- pnliprp3 (pancreatic lipase-related protein 3): implicated via orthology, IEA based on PNLIP (Hsa)
- ppara (peroxisome proliferator activated receptor alpha): implicated via orthology, IEA based on PPARA (Hsa)
- rbp4 (retinol binding protein 4): marker via orthology, IEA based on RBP4 (Hsa)
- slc25a20 (solute carrier family 25 (carnitine/acylcarnitine translocase), member 20): implicated via orthology, IEA based on CRC1 (Sce)
- slc25a20l (solute carrier family 25 (carnitine/acylcarnitine translocase), member 20, gene 2): implicated via orthology, IEA based on CRC1 (Sce)
- tlr2 (toll like receptor 2): implicated via orthology, IEA based on Tlr2 (Rno)

Identifier: DOID:3146
Synonyms: fatty acid metabolism disorder; lipid metabolism disorders; lipid metabolism, inborn error; lipid metabolism, inborn errors
Parent terms: is a disease of metabolism; is a inherited metabolic disorder
Child terms with annotated genes: Barth syndrome (4); peroxisomal acyl-CoA oxidase deficiency (1); carnitine palmitoyltransferase II deficiency (1); alpha-methylacyl-CoA racemase deficiency (1); syndromic X-linked intellectual disability type 10 (1); long chain 3-hydroxyacyl-CoA dehydrogenase deficiency (1); mitochondrial short-chain enoyl-CoA hydratase 1 deficiency (1); desmosterolosis (1); medium chain acyl-CoA dehydrogenase deficiency (1); short chain acyl-CoA dehydrogenase deficiency (1); very long chain acyl-CoA dehydrogenase deficiency (2); multiple congenital anomalies-hypotonia-seizures syndrome (4); rhizomelic chondrodysplasia punctate type 4 (1); carnitine palmitoyltransferase I deficiency (1); mitochondrial trifunctional protein deficiency (2); carnitine-acylcarnitine translocase deficiency (1); MEND syndrome (1); CK syndrome (1); Refsum disease (2); familial hyperlipidemia (150); hypolipoproteinemia (13); lipoid proteinosis (1); Smith-Lemli-Opitz syndrome (2); steroid inherited metabolic disorder (39); lipomatosis (9); xanthomatosis (4); cerebrotendinous xanthomatosis (3); lipodystrophy (30); Dyslipidemias (157); Apolipoprotein E, Deficiency or Defect of (1); Glycosylphosphatidylinositol Deficiency (9); lipid storage disease (386)
